Relations of Homo sapiens AAMP in curated interaction databases, through Pathway Commons

AAMP interacts with ACE2 (IntAct/BioGRID) [PMID 26186194, 28514442, 33961781]; AEN (IntAct/BioGRID) [PMID 25416956, 26186194, 28514442, 29892012, 32296183, 33961781]; ARGLU1 (BioGRID) [PMID 35271311]; ASAH1 (IntAct/BioGRID) [PMID 26186194, 28514442, 33961781]; ATF2 (BIND) [PMID 15546613]; ATOH1 (BioGRID) [PMID 27542412]; BHLHE40 (IntAct/BioGRID) [PMID 25416956, 29892012]; C8orf33 (IntAct/BioGRID) [PMID 21900206]; C9orf78 (BioGRID) [PMID 35241646]; CCDC9 (BioGRID) [PMID 33961781]; CCNF (BioGRID) [PMID 36114006]; CTNNB1 (BIND) [PMID 15735679]; CWF19L2 (BioGRID) [PMID 35271311]; DHPS (BioGRID) [PMID 22863883]; DICER1 (BioGRID) [PMID 26186194]; DKC1 (BioGRID) [PMID 35271311]; DNAJC21 (BioGRID) [PMID 35831314]; E2F1 (BIND) [PMID 11799067, 15619620]; E2F3 (BIND) [PMID 11799067]; E2F4 (BIND) [PMID 11799067, 15525513, 15782160]; EGFR (BioGRID) [PMID 24797263]; EP300 (BioGRID) [PMID 33742100]; ESR1 (BIND) [PMID 15345050]; FLI1 (BIND) [PMID 16007217]; FOXO3 (BIND) [PMID 15688014].
AAMP interacts with FXR2 (IntAct/BioGRID) [PMID 24981860]; FZR1 (BioGRID) [PMID 33306668]; GABARAPL2 (IntAct/BioGRID) [PMID 20562859, 21900206]; HEXIM1 (BioGRID) [PMID 29845934]; HIF1A (BIND) [PMID 15780936]; HNF4A (BIND) [PMID 14988562]; HNRNPH1 (BioGRID) [PMID 26760575]; HSF1 (BioGRID) [PMID 22863883]; HSPA8 (BioGRID) [PMID 32687490]; INPP5K (IntAct/BioGRID) [PMID 26186194, 28514442, 33961781]; JUN (BIND) [PMID 15546613]; LRRK2 (IntAct) [PMID 31046837]; MAP1LC3B (IntAct/BioGRID) [PMID 21900206]; MBD1 (BIND) [PMID 14633992]; MBD2 (BIND) [PMID 14633992]; MBD3 (BIND) [PMID 14633992]; MECP2 (BIND) [PMID 14633992]; MKLN1 (IntAct/BioGRID) [PMID 27173435]; MMADHC (IntAct/BioGRID) [PMID 27173435]; MYC (BIND) [PMID 15780936]; NELFCD (IntAct/HPRD) [PMID 16169070]; NKAPD1 (BioGRID) [PMID 21516116]; NR3C1 (BioGRID) [PMID 31182584]; OGT (BioGRID) [PMID 32994395]; PAXIP1 (BioGRID) [PMID 22990118].
AAMP interacts with PCAT1 (BioGRID) [PMID 31903119]; PDCD4 (BioGRID) [PMID 22863883]; PHB1 (BioGRID) [PMID 27025967]; PLEKHA4 (BioGRID) [PMID 31091453]; PLIN3 (BioGRID) [PMID 22863883]; PMFBP1 (IntAct/BioGRID) [PMID 27173435]; POLR2A (BIND) [PMID 15899964]; PPP2R2D (BioGRID) [PMID 26186194]; PRKN (BioGRID) [PMID 35256949, 35509820]; PRPF40A (BioGRID) [PMID 35271311]; PSEN2 (BioGRID) [PMID 21163940]; PTF1A (BioGRID) [PMID 25355311]; PTPRU (IntAct/BioGRID) [PMID 26186194, 28514442, 33961781]; RANBP9 (BioGRID) [PMID 35833506]; RBL2 (BIND) [PMID 15525513]; RECQL4 (BioGRID) [PMID 29229926]; RHOA (BioGRID) [PMID 34901393]; RIN3 (IntAct/BioGRID) [PMID 32552912]; RNF128 (BioGRID) [PMID 32614325]; RPL10 (IntAct/BioGRID) [PMID 26186194, 26496610, 28514442, 33961781, 35271311]; RSRC1 (BioGRID) [PMID 35271311]; SP1 (BIND) [PMID 15780936]; SRP9 (BioGRID) [PMID 22863883]; SRSF6 (BioGRID) [PMID 35271311]; SSRP1 (BioGRID) [PMID 35271311].
AAMP interacts with SUB1 (BioGRID) [PMID 35271311]; SUPT16H (BioGRID) [PMID 35271311]; TAF1 (BIND) [PMID 15899964, 15988478]; TBXA2R (BioGRID) [PMID 21172430]; TCF25 (BioGRID) [PMID 26186194]; TK1 (IntAct/BioGRID) [PMID 21900206]; TP53 (BIND) [PMID 15780936, 16009130]; TP53BP1 (BioGRID) [PMID 22990118]; TRIM67 (BioGRID) [PMID 36215168]; TULP3 (BioGRID) [PMID 33187986]; VPS52 (IntAct/BioGRID) [PMID 25416956, 29892012]; WNK1 (IntAct/BioGRID) [PMID 26186194, 28514442, 33961781]; XPO1 (BioGRID) [PMID 26673895]; ZRANB1 (BioGRID) [PMID 35944360].